microRNA set: SCAF4
Species: Homo sapiens
Database: miEAA, NPInter mature

microRNAs (6):
hsa-miR-133b hsa-miR-16-1-3p hsa-miR-25-3p hsa-miR-331-3p hsa-miR-490-3p hsa-miR-9-5p
